serine import into mitochondrion
Aspergillus nidulans FGSC A4, Gene Ontology annotations

The process in which serine is transported from the cytosol into the mitochondrial matrix.

Identifier: GO:0140300
Parent terms: is a amino acid transmembrane transport; is a serine transport; is a import into the mitochondrion; is a carboxylic acid transmembrane transport
Aspect: biological process
Evidence codes: IEA electronic annotation

Genes annotated directly (1):
- ANIA_10445 (sideroflexin family transporter): involved in, IEA
